PRDX4
Homo sapiens, miEAA, NPInter mature

microRNAs (5):
- hsa-miR-3619-5p
- hsa-miR-1229-3p
- hsa-miR-769-3p
- hsa-miR-140-3p
- hsa-miR-615-3p
